Relations of Homo sapiens HYAL3 in MSigDB transcription factor motif sets, through Pathway Commons

HYAL3 has its expression controlled by GATA1; LMO2; SP1; SPI1.